# ligase activity, forming carbon-nitrogen bonds (GO:0016879)

Organism: Homo sapiens
Source: miEAA, GO Annotations indirect mature

microRNAs (35):
hsa-miR-192-5p hsa-miR-653-3p hsa-miR-8066 hsa-miR-520h hsa-miR-4420 hsa-miR-8089 hsa-miR-3973 hsa-miR-513b-5p hsa-miR-181b-3p hsa-miR-5699-5p hsa-miR-4450 hsa-miR-8073 hsa-miR-4667-5p hsa-miR-6818-3p hsa-miR-221-5p hsa-miR-520g-3p hsa-miR-6857-5p hsa-miR-4758-3p hsa-miR-3184-3p hsa-miR-1306-5p hsa-miR-4292 hsa-miR-4308 hsa-miR-520f-5p hsa-miR-181b-2-3p hsa-miR-4480
hsa-miR-4323 hsa-miR-593-5p hsa-miR-4700-5p hsa-miR-215-5p hsa-miR-6791-5p hsa-miR-636 hsa-miR-6895-3p hsa-miR-593-3p hsa-miR-218-5p hsa-miR-3691-3p
